Organism: Homo sapiens
Source: ChEA3 tissue library, lung
Content: genes co-expressed with the factor in samples of this tissue

Co-expressed genes (300):
ZNF544, ZNF525, ZNF702P, CFL1, FUT8, TEX15, ZNF518B, ZNF560, CTD-2290C23.2, MRE11, ZNF93, SNAPC1, TIMM8B, RPS6P20, BNIP3P24, MAP7D3, ASNSD1, ZNF530, ZNF738, ZNF497, CTD-2245F17.3, RP1-209B9.2, THOC5, LRRC58, ZNF85,
RALBP1, OR13Z1P, ZNF772, ZFHX4, ZNF114, RP11-475C16.1, CCBE1, ANLN, XAGE1B, GSTT4, RP11-478C6.6, RP11-151F5.2, STIL, ZNF229, ZNF816, ZNF610, RCVRN, UBA6, ZNF432, ZNF43, RP11-771F20.1, ZNF155, ZNF490, BRIP1, CINP,
ZNF676, RPL7L1, RPL21P112, CHEK1, ST13P5, ZNF730, RP11-21I4.2, RP11-465N4.2, POP1, ZNF28, ZNF528, RPEP2, TMEM14DP, RP11-305B6.1, PHKG1, ZNF418, CT45A8, PLA2G2C, DDIAS, NAA40, HMGB1P45, ZNF732, NPM1P33, ZNF606, TMEM14B,
CTRL, MRPL47, MRPS17, ZNF681, ISG20L2, PCDHGA6, AC006130.4, FANCM, FGF9, MTCO2P32, BCL2L13, RP11-701I24.1, KBTBD6, SMC1B, AACSP1, BNIP3P22, KBTBD12, COPS5, XAGE1A, CT45A9, SHOC1, RP11-3D23.1, TRMT5, GTF2IRD1, ZNF283,
MAD2L1, GAPDHP34, ZNF724, ZNF790, PLK5, RP11-758M4.3, PRR11, RPL21P131, ZNF841, EIF2S1, MRPL52, ZW10, ZNF677, SPATS2L, MTND1P15, AL662852.1, AL929561.1, BX248413.1, CR388407.1, CR547123.1, CR933783.1, HMBS, NEK2, TMEM266, EIF5P1,
LY6K, CTD-2561J22.2, PGK1, SMARCE1P1, GSTCD, ALKBH8, AC012454.4, AOC4P, RWDD2B, MRPL11, ZFP30, CENPK, ZNF559-ZNF177, DHRS2, SUCLG1, EXOSC2, TMEM126B, BNIP3P9, HOXB5, SMS, EIF3G, ELOC, VN2R19P, NCBP1, SLC35F2,
MTF2, TDRD9, CCDC136, ZNF329, RP11-434D12.1, TCAM1P, CENPH, ZNF630, HSPA8P18, E2F6, ZNF594, LENG9, ZNF880, TTPAL, ZNF286A, GNB1L, TESMIN, RP11-423H2.1, C11orf68, ZNF433, OR13Z2P, SYT16, ZNF714, CPSF2, EIF5AP2,
TIMM21, UHRF1, PGM2, ZNF833P, ZNF300, RPL7, CTC-329H14.1, TIGD7, FER1L4, ADSL, ANKRD13A, SPRYD3, RBM43, XRCC5, CASP6, RNF181, RPL15P3, CSH2, MRPS28, AP3S1, FTSJ3, PHAX, MICOS10, RPUSD2, MCM2,
SLC7A9, MRPL37, LANCL2, MTBP, GTF2F2, RHOBTB3, MTATP6P18, RP11-268G12.2, EIF4E, ZNF813, PKD2L2, RFC4, ZNF563, TDP1, DAZAP1, ZNF551, RACGAP1, PFKM, TSEN2, METTL15, GSTM4, SMARCA4, RP11-546B8.5, PLK4, RP11-451H23.2,
DNMT1, HCAR1, RP13-60P5.2, RP1-73A14.2, ZGRF1, ZNF675, NKAPD1, KCNQ5, SEC61G, COL27A1, TTK, AC006548.26, OR2AF1P, C4orf46, SIX4, PAICS, NCBP3, FRMD5, RP11-434J24.3, IMPDH2, PAQR3, RPL7AP10, SUPT16H, RP3-344J20.3, NF2,
CDIN1, SKA2, RP11-208P4.1, RP11-572C15.3, RP5-961K14.2, ERVMER34-1, MCM4, DEPDC1, RP5-994D16.12, CA14, ZNF354C, MTCO1P25, CST9LP2, COMMD10, TBC1D30, RP1-138A5.2, RABEPK, ZYG11B, TUSC3, ARL14EPL, BRCC3, RP11-42I10.3, NDUFV1, ZNF736, HSPA4L,
ZNF876P, GPX6, TTF1, ZNF785, AC119403.1, RBM41, POLR2F, NCAPG, KIF2C, MED18, NUCLEOLINP1, PPAT, ZNF468, CDC20, CENPE, GAD1, SPC24, ZNF727, NPM1P39, AS3MT, FAM216A, MRPL3, SERBP1, PCDHA7, GRSF1

Transcription factor: ZIK1 (zinc finger protein interacting with K protein 1)
